# erythrocyte development

Organism: Gallus gallus
Source: Gene Ontology annotations
Aspect: biological process
Evidence codes: IBA biological aspect of ancestor; IEA electronic annotation; ISS sequence or structural similarity

The process whose specific outcome is the progression of an erythrocyte over time, from its formation to the mature structure.

Genes annotated directly (2):
- BCL6 (BCL6 transcription repressor): involved in, ISS PMID:15661395
- MED1 (mediator complex subunit 1): involved in, ISS; IEA

Genes annotated directly: involved in, IBA (7):
HBE1, HBB, HBBR, HBE, HBZ, HBAD, HBA1

Genes annotated directly: involved in, IEA (6):
SH2B3 NCKAP1L SLC25A40 DMTN LYAR ABCB10

Further genes annotated to more specific terms (4):
NEMP1 HEATR3 SERPINB10B BAP1

Identifier: GO:0048821
Synonyms: RBC development; red blood cell development
Parent terms: is a myeloid cell development; part of erythrocyte differentiation
Child terms with annotated genes: erythrocyte maturation (4); enucleate erythrocyte development (1); nucleate erythrocyte development (1)
